# neurodevelopmental disorder with spasticity, hypoplasia of the corpus callosum, and recurrent infections

Organism: Rattus norvegicus
Source: Alliance of Genome Resources disease annotations
Evidence codes: IEA electronic annotation

An autosomal recessive intellectual developmental disorder that is characterized by global developmental delay apparent from infancy, failure to thrive with poor overall growth, delayed walking or inability to walk, and severe to profoundly impaired intellectual development with absent or poor speech, and that has material basis in homozygous mutation in the EIPR1 gene on chromosome 2p25.

Associated genes (1):
- Eipr1 (EARP complex and GARP complex interacting protein 1): implicated via orthology, IEA based on EIPR1 (Hsa)

Identifier: DOID:0081465
Parent terms: is a autosomal recessive intellectual developmental disorder
